Gene list: LINC00308
Species: Homo sapiens
Database: Enrichr library lncHUB lncRNA Co-Expression
Set type: genes whose expression correlates most with the named gene across public RNA-seq samples
Resource: https://amp.pharm.mssm.edu/lnchub/

Genes (99):
ACACA, ADRB1, AKT3, ARHGAP28, ASB14, ATF7, BANK1, BMP6, BRAF, CACNA1D, CCDC169, CCDC186, CDKL5, CFAP69, CSKMT, DCLRE1A, DDI2, DDX6, DEFB121, DPY19L2, EDRF1, ELK4, EPHA6, GABRB3, GOLGB1,
HOMER2, IL1R1, KCNMB2, KCNRG, KMT2A, KMT2C, LCLAT1, LIG3, LIMCH1, MALT1, MIA3, MTRNR2L13, NAA11, NECTIN3, NEDD4L, NOTCH2NLA, NPR3, NUDT4, OCLM, OR2A2, OR2D2, OR51A4, OR51A7, OR51C1, OR51F1,
OR51F2, OR51G2, OR51L1, OR51S1, OR51T1, PABPC1L2A, PALS2, PBOV1, PDE10A, POTEG, POTEH, POTEM, PRR16, PRSS48, RALGAPA2, RAX, RCHY1, REPS2, RGPD4, RYR2, SATL1, SAV1, SEL1L, SLAIN2, SLC15A2,
SPATA31H1, STAM2, STEAP2, TBCEL, TBL1XR1, TDRD1, TENM1, THAP6, TRIP12, TUT7, UBE3A, UBN2, UTRN, VGLL3, XKR6, ZBTB20, ZC3H6, ZFHX3, ZFX, ZNF483, ZNF518B, ZNF532, ZNF782, ZNF852
